# INSM2 (INSM transcriptional repressor 2)

Organism: Homo sapiens
Source: ChEA3 tissue library, lung
Content: genes co-expressed with the factor in samples of this tissue

Co-expressed genes (300):
ATOH7, NEUROG1, DCT, PHOX2B, TLX2, NPS, PDC, IMPG2, ASS1P11, AMER2, RBP3, NEFM, PLPPR5, OTX2, MYH6, UBTFL2, RTN1, AGL, MAB21L1, RP11-846F4.14, SYP, RXRG, EPHA8, BARHL2, ARHGAP36,
CAMKV, DACH2, POU3F4, CDHR1, PEX5L, ATP1A3, ADCY1, CACNG5, ELAVL4, RHBDL3, GNB3, UGT2A2, AKAIN1, TMEM207, ZIC3, NXPH1, RNASEH1P1, CLVS2, CTD-2012B7.1, MAGEB1, STMN2, GHRH, PLA2G12B, CCDC177, HPCA,
TAGLN3, KCNMB2, NSG2, MAGEC1, CCDC92B, KLHL1, MAPK4, PAGE1, RP11-618I10.1, MAGEA11, LINGO2, RP11-718L23.1, FOXN4, CELF3, AMBN, TGIF2LX, VN1R11P, UBTFL1, RETNLB, CLSTN2, RP11-655G22.2, SLC35D3, CTD-2134P3.2, MMD2, KCNA1,
SRSF1P1, RBFOX1, SCG3, SYN2, SLC13A3, CCDC144NL, LGALS14, INA, C1QL3, CBLN1, SLC35F4, NEFH, RP11-366M4.14, RNF182, DDC, PPM1E, DNMT3L, CRMP1, RP11-385J1.3, AC096949.1, RP11-419C19.1, PRL, SH3GL2, SV2B, ST8SIA5,
PROSER1, ST8SIA3, DLX1, SYT4, CITED1, GSX2, PPFIA2, CPLX1, UBTFL7, NTN3, CABP2, BEX1, SCRT1, ATP6V0CP2, SLC38A5, RGS7, MAP1B, UGT2A1, CNTFR, TMEM74, BECN2, SCGB1D2, STXBP5L, IMPG1, EMX1,
CAMK2N2, POU3F2, MAGEC2, RP11-22C8.1, VN1R12P, VENTXP5, RAB39A, NKAIN2, CADPS, PKD2L1, BSN, UNC13A, KCNH8, INSM1, KRT18P6, TRBV23OR9-2, GRIA2, VWA5B2, ESRRG, ISL2, PPP1R2P10, RP11-306K13.1, ADAM22, PHYHIPL, NALF2,
DISP3, ELOVL2, PIANP, ASCL1, SLIT1, PHF21B, FRMPD4, ACTL6B, DNAJC6, USP13, KCNC1, RP11-261B23.1, TRIM36, CACNA1B, SYT1, CHRNB2, SULT4A1, TAFA4, SPANXN2, HRH3, OTOP3, SYN1, KIF5C, RIPPLY2, GPR62,
PKIB, RPRM, CHN2, XKR7, TMEM121B, KIF5A, MTCL3, MAST1, CCT7P2, SSX2, NLGN1, GUCY2D, KCNH5, ELSPBP1, ST18, BHLHE22, GAP43, DDN, AC254952.1, FGF21, CDK5R2, XPO5, SMAD9, EPHA7, CKMT1B,
GDAP1L1, SNAI1P1, SCML2, CHRM4, BLMH, LINGO1, ONECUT2, IGSF11, OIT3, MYC, DLGAP3, TTBK1, CSRNP3, LOC102724560, CSMD3, EYA2, MC4R, EGFLAM, RIT2, SNAP25, MAPK8IP2, ROBO1, GSK3B, KCNH4, DCX,
GAGE12C, GAGE12D, RP3-422G23.4, CDK8, DLL3, CCKBR, SEPTIN3, SOWAHA, MAGEC3, DLX5, CCP110, HTR6, STMN1, SHISA7, IGHVII-44-2, LIG1, NEFL, HES6, NOL4, ANKRD13B, SLCO5A1, AC243790.1, LHX4, VAT1L, HEPACAM2,
FBLL1, WASF1, LRFN2, CACNA2D1, PACSIN1, RP3-403A15.5, GPRC5B, TMEM198, PSD, CDH22, SEH1L, DPYSL5, HCN3, SCAMP5, SCGN, SLC29A1, ADGRL1, ENO2, WASF3, POLA1, KHDRBS3, SMC1A, IPO7P1, GPRIN1, IGHVIV-44-1,
TXLNB, KCNH3, PYY, GRIK3, KLHL13, RGS9BP, RP11-408A13.2, KCNB2, MAP6D1, GDAP1, INHBC, STMN3, GALNT8, CNTNAP5, AIPL1, MYO3A, ZDHHC22, TMEM151B, TULP1, ADD2, ATP2B3, TUBB, CHERP, NELL1, ADGRL3
